MP_ABNORMAL_URETERIC_BUD_ELONGATION
Mus musculus, MSigDB 2026.2.Mm, Mammalian Phenotype Ontology

any anomaly in the process in which a ureteric bud grows along its axis

Exact source: MP:0010982

Members (13):
Ctnnbip1 Lrp4 Bcl2 Ilk Bag6 Sall1 Ret Grem1 Pbx1 Gdnf Bmp4 Gfra1 Itga8
